Disease: choroid plexus carcinoma
Species: Homo sapiens
Database: Rat Genome Database disease ontology annotations
Description: A choroid plexus cancer that has material basis in epithelial cells of the choroid plexus.
Identifier: DOID:5648
Synonyms: cancer of choroid plexus; malignant neoplasm of choroid plexus; malignant neoplasm of the choroid plexus
Parent terms: is a carcinoma; is a choroid plexus cancer; is a Choroid Plexus Neoplasms
Evidence codes: IAGP association of genotype and phenotype

Genes annotated directly (5):
- FOXO3 (forkhead box O3): IAGP from ClinVar
- NF2 (NF2, moesin-ezrin-radixin like (MERLIN) tumor suppressor): IAGP from ClinVar
- NSD1 (nuclear receptor binding SET domain protein 1): IAGP from ClinVar
- RB1 (RB transcriptional corepressor 1): IAGP from ClinVar PMID:27993330
- TP53 (tumor protein p53): IAGP from ClinVar PMID:12826609
